Favorable prognostic genes in Liver Hepatocellular Carcinoma (TCGA)
Homo sapiens, Human Protein Atlas

Genes (237):
- AASS: (potential, p 7.41e-4)
- ABAT: (potential, p 5.42e-4)
- ABCA9: (validated, p 7.26e-4)
- ABCG5: (potential, p 4.17e-4)
- ACADS: (potential, p 6.09e-4)
- ACAT1: (potential, p 4.27e-4)
- ACKR1: (potential, p 9.81e-5)
- ACOT12: (validated, p 3.77e-4)
- ACSM2A: (validated, p 1.61e-4)
- ACSM2B: (validated, p 1.50e-4)
- ADH1A: (potential, p 1.95e-4)
- ADH1B: (validated, p 6.15e-4)
- ADH1C: (validated, p 3.38e-4)
- ADH4: (potential, p 1.89e-6)
- ADHFE1: (potential, p 9.79e-4)
- AFM: (validated, p 5.46e-5)
- AGXT: (potential, p 4.66e-5)
- AKR1D1: (potential, p 8.12e-4)
- ALAD: (validated, p 3.62e-4)
- ALAS1: (potential, p 6.05e-5)
- ALDH2: (validated, p 4.95e-7)
- ALDH5A1: (potential, p 5.56e-4)
- ANG: (validated, p 6.44e-5)
- ANKRD24: (validated, p 1.36e-5)
- APOC1: (validated, p 1.08e-7)
- APOC3: (validated, p 3.08e-4)
- APOC4: (validated, p 6.00e-4)
- APOC4-APOC2 (APOC4-APOC2 readthrough (NMD candidate)): (potential, p 1.64e-6)
- APOH: (potential, p 5.45e-7)
- ASGR2: (potential, p 6.90e-4)
- BDH1: (potential, p 1.77e-5)
- BHMT: (potential, p 8.19e-4)
- BMERB1: (potential, p 1.89e-5)
- BORCS7: (potential, p 1.58e-4)
- BTN3A3: (validated, p 9.24e-4)
- BTNL9 (butyrophilin like 9): (validated, p 4.61e-10)
- C10orf143: (potential, p 5.84e-4)
- C1S: (validated, p 5.46e-4)
- C4BPA: (potential, p 3.54e-4)
- C8B: (validated, p 2.99e-4)
- C8G (complement C8 gamma chain): (potential, p 3.25e-4)
- CBS: (potential, p 6.10e-5)
- CCL14 (C-C motif chemokine ligand 14): (validated, p 1.44e-4)
- CCR7: (validated, p 5.23e-4)
- CD5L (CD5 molecule like): (potential, p 3.92e-5)
- CDO1 (cysteine dioxygenase type 1): (validated, p 6.21e-5)
- CES3: (potential, p 9.48e-5)
- CFHR1: (validated, p 2.26e-5)
- CFHR3: (validated, p 1.54e-5)
- CFHR4: (validated, p 3.05e-7)
- CHAD: (potential, p 4.37e-4)
- CHP1: (potential, p 2.98e-4)
- CIDEB: (potential, p 6.45e-4)
- CLDN14: (potential, p 1.87e-4)
- CLEC3B: (validated, p 9.15e-9)
- CLPX: (potential, p 7.23e-4)
- COL15A1: (potential, p 9.95e-4)
- COL18A1: (validated, p 1.25e-4)
- COL26A1: (potential, p 4.46e-6)
- COLEC10: (potential, p 8.74e-4)
- CPB2 (carboxypeptidase B2): (potential, p 2.55e-4)
- CPEB3: (validated, p 3.16e-4)
- CPN2: (potential, p 7.69e-4)
- CPS1: (validated, p 1.61e-4)
- CRHBP: (validated, p 6.75e-4)
- CSAD: (validated, p 1.09e-4)
- CYB5A: (validated, p 3.82e-4)
- CYB5D2: (validated, p 1.53e-5)
- CYP27A1: (validated, p 3.28e-5)
- CYP2A6: (validated, p 2.90e-4)
- CYP2C9 (cytochrome P450 family 2 subfamily C member 9): (validated, p 8.94e-7)
- CYP3A4: (validated, p 9.13e-4)
- CYP3A43: (potential, p 4.78e-4)
- CYP3A5: (validated, p 8.78e-4)
- CYP7A1: (potential, p 4.83e-4)
- DDT: (potential, p 8.71e-4)
- DDTL: (potential, p 6.61e-4)
- DEPDC7: (validated, p 2.69e-4)
- DHRS1: (validated, p 1.92e-5)
- DHRS4: (potential, p 7.24e-4)
- DMGDH: (validated, p 1.71e-4)
- DNASE1L3: (validated, p 4.43e-7)
- ECHDC2: (potential, p 8.62e-4)
- ECM2: (validated, p 9.23e-5)
- EMCN: (validated, p 1.34e-4)
- ENG: (validated, p 1.53e-5)
- ENSG00000131152: (potential, p 6.80e-4)
- ENSG00000259171: (potential, p 3.62e-5)
- ESR1: (validated, p 3.29e-5)
- EXOC3L2: (validated, p 1.91e-5)
- F11: (validated, p 1.19e-4)
- F12: (validated, p 8.62e-5)
- F13B (coagulation factor XIII B chain): (potential, p 6.42e-5)
- F5: (potential, p 9.55e-4)
- FABP4: (potential, p 4.95e-4)
- FAM227B: (potential, p 8.63e-4)
- FAXDC2: (potential, p 9.03e-4)
- FBLN2: (potential, p 3.34e-4)
- FBLN5: (validated, p 8.72e-4)
- FCMR (Fc mu receptor): (potential, p 3.00e-4)
- FMO3: (validated, p 3.41e-4)
- FMO4 (flavin containing dimethylaniline monoxygenase 4): (validated, p 6.27e-4)
- FTCD: (validated, p 4.76e-4)
- FYN: (validated, p 7.38e-4)
- G6PC1: (potential, p 1.75e-4)
- GC: (potential, p 8.66e-4)
- GHR: (validated, p 3.06e-6)
- GIMAP1: (potential, p 9.91e-4)
- GIMAP7: (potential, p 7.21e-4)
- GJA4: (potential, p 6.90e-5)
- GLYATL1: (validated, p 7.48e-5)
- GNG7: (validated, p 3.68e-4)
- GNMT: (validated, p 2.63e-4)
- GOT2: (potential, p 1.81e-4)
- GPLD1: (validated, p 6.73e-5)
- GPT (glutamic--pyruvic transaminase): (validated, p 2.66e-5)
- GPT2: (potential, p 6.39e-4)
- GYS2 (glycogen synthase 2): (validated, p 4.66e-5)
- GZMK: (potential, p 6.25e-4)
- HAGH: (validated, p 7.92e-6)
- HMGCS2: (potential, p 1.15e-5)
- HPX: (validated, p 3.68e-4)
- HRG: (validated, p 3.35e-4)
- HSD17B13: (validated, p 1.87e-4)
- HSD17B6: (validated, p 3.77e-4)
- HSD17B8: (potential, p 7.73e-5)
- IGKV2D-29: (potential, p 5.34e-4)
- IGSF23 (immunoglobulin superfamily member 23): (potential, p 4.00e-5)
- INHBC (inhibin subunit beta C): (potential, p 5.67e-4)
- ITGB7 (integrin subunit beta 7): (potential, p 9.95e-4)
- ITIH1: (potential, p 4.54e-4)
- ITM2A: (potential, p 8.70e-5)
- IVD: (potential, p 2.01e-4)
- IYD: (potential, p 3.74e-4)
- JAM2: (potential, p 5.83e-4)
- KLF2: (validated, p 1.23e-6)
- KLRB1: (potential, p 3.47e-4)
- KNG1: (validated, p 7.27e-8)
- LCAT: (validated, p 1.68e-7)
- LDHD: (potential, p 5.89e-4)
- LECT2: (potential, p 6.89e-5)
- LIME1: (potential, p 1.49e-4)
- LIMS2: (validated, p 1.58e-5)
- LMOD1: (potential, p 1.01e-5)
- LPA (lipoprotein(a)): (validated, p 9.53e-4)
- MAN2C1: (potential, p 7.08e-4)
- MAP7: (potential, p 3.09e-4)
- MASP2: (validated, p 8.18e-4)
- MCEE: (potential, p 2.50e-5)
- MGMT: (validated, p 1.55e-4)
- MLYCD (malonyl-CoA decarboxylase): (potential, p 3.05e-5)
- MMRN2: (validated, p 8.66e-4)
- MOGAT2: (validated, p 2.69e-4)
- MT-CO1: (potential, p 6.61e-5)
- MT-CO3: (potential, p 3.70e-4)
- MT-CYB: (potential, p 6.45e-4)
- MT-ND4: (potential, p 9.94e-4)
- MTARC2: (potential, p 3.61e-6)
- MYH11: (potential, p 2.96e-6)
- NDUFAF1: (validated, p 1.78e-4)
- NFIX: (potential, p 6.15e-4)
- NLRP6: (validated, p 5.35e-5)
- OCEL1: (potential, p 5.19e-4)
- OGN: (potential, p 1.38e-5)
- P2RY8: (potential, p 1.84e-4)
- PAH: (potential, p 2.34e-4)
- PANK1: (potential, p 5.11e-5)
- PBLD: (potential, p 2.62e-4)
- PCDHGC3: (potential, p 6.70e-4)
- PDE2A: (validated, p 8.83e-5)
- PDK4: (validated, p 6.75e-4)
- PEBP4: (potential, p 1.78e-4)
- PER1 (period circadian regulator 1): (validated, p 2.29e-4)
- PEX11G: (validated, p 5.90e-4)
- PGM5: (validated, p 1.57e-4)
- PLPP1: (potential, p 6.49e-4)
- PON1: (validated, p 3.99e-6)
- PON3: (validated, p 6.23e-4)
- PPARGC1A: (potential, p 9.95e-6)
- PPP2R1B: (potential, p 1.63e-4)
- PRDX3: (potential, p 8.70e-4)
- PTPRB: (validated, p 7.22e-4)
- RAMP3: (validated, p 3.56e-7)
- RAPGEF3: (validated, p 6.28e-4)
- RBP4: (validated, p 1.16e-7)
- RCL1: (validated, p 6.76e-5)
- RDH16: (potential, p 2.27e-5)
- RGCC: (potential, p 5.37e-4)
- RIDA: (potential, p 2.38e-4)
- RNASE4: (validated, p 5.72e-5)
- RORC (RAR related orphan receptor C): (validated, p 5.87e-4)
- RTP3: (validated, p 8.70e-6)
- SAXO4: (potential, p 1.42e-4)
- SEC14L2: (validated, p 2.40e-4)
- SELL: (potential, p 5.49e-4)
- SEMA3G: (potential, p 5.78e-4)
- SERPINA4: (validated, p 9.73e-4)
- SERPINC1: (validated, p 3.41e-5)
- SERPING1: (validated, p 1.17e-4)
- SLC10A1: (validated, p 3.68e-6)
- SLC16A11: (potential, p 6.16e-4)
- SLC17A2 (solute carrier family 17 member 2): (potential, p 7.39e-4)
- SLC22A1: (validated, p 3.96e-5)
- SLC22A7: (validated, p 2.89e-6)
- SLC25A15: (potential, p 7.42e-6)
- SLC25A25: (potential, p 1.49e-4)
- SLC25A42: (potential, p 9.81e-4)
- SLC27A5: (validated, p 1.95e-4)
- SLC2A2: (potential, p 1.70e-5)
- SLC41A2: (potential, p 5.28e-4)
- SLC51A: (potential, p 5.30e-4)
- SLCO2A1: (validated, p 1.58e-4)
- SMIM14: (potential, p 1.38e-4)
- SMIM32: (potential, p 5.35e-4)
- SOCS2: (validated, p 9.13e-8)
- SPDYC: (potential, p 8.46e-4)
- SPP2: (potential, p 9.13e-7)
- ST20-MTHFS: (potential, p 1.25e-8)
- SUGCT: (potential, p 3.25e-4)
- TAT: (validated, p 9.11e-4)
- TCF21: (potential, p 1.21e-4)
- TEK: (validated, p 1.01e-4)
- TMEM100 (transmembrane protein 100): (validated, p 5.05e-4)
- TMEM178A: (potential, p 5.60e-4)
- TMEM220: (validated, p 2.02e-4)
- TMEM88: (validated, p 1.42e-5)
- TMPRSS6 (transmembrane serine protease 6): (validated, p 9.70e-6)
- TPPP2 (tubulin polymerization promoting protein family member 2): (potential, p 1.53e-4)
- TRGC2 (T cell receptor gamma constant 2): (potential, p 1.95e-4)
- TRIM73: (potential, p 1.00e-4)
- TRPM8: (validated, p 3.92e-4)
- TTC36: (validated, p 3.19e-5)
- UGP2: (validated, p 7.41e-5)
- UPB1: (validated, p 9.73e-5)
- UROC1 (urocanate hydratase 1): (potential, p 4.67e-4)
- VIPR1: (validated, p 9.15e-4)
- VTN: (validated, p 3.70e-4)
